Organism: Homo sapiens
Source: Enrichr library lncHUB lncRNA Co-Expression
Set type: genes whose expression correlates most with the named gene across public RNA-seq samples
Resource: https://amp.pharm.mssm.edu/lnchub/

Genes (100):
- NICN1 (nicolin 1, tubulin polyglutamylase complex subunit)
- ZNF844 (zinc finger protein 844)
- ZNF493 (zinc finger protein 493)
- ATP8B4 (ATPase phospholipid transporting 8B4 (putative))
- ZNF429 (zinc finger protein 429)
- TRIM66 (tripartite motif containing 66)
- ZNF70 (zinc finger protein 70)
- TRIM73 (tripartite motif containing 73)
- ZNF609 (zinc finger protein 609)
- MSI2 (musashi RNA binding protein 2)
- PEX12 (peroxisomal biogenesis factor 12)
- BBS1 (Bardet-Biedl syndrome 1)
- SETDB2 (SET domain bifurcated histone lysine methyltransferase 2)
- NFE2 (nuclear factor, erythroid 2)
- ZNF852 (zinc finger protein 852)
- PDPK1 (3-phosphoinositide dependent protein kinase 1)
- PPP1R3E (protein phosphatase 1 regulatory subunit 3E)
- TSSK3 (testis specific serine kinase 3)
- CCDC200 (coiled-coil domain containing 200)
- TRMT10B (tRNA methyltransferase 10B)
- ANKRD28 (ankyrin repeat domain 28)
- DELE1 (DAP3 binding cell death enhancer 1)
- DNAH1 (dynein axonemal heavy chain 1)
- POLI (DNA polymerase iota)
- SLC35E2A (solute carrier family 35 member E2A (pseudogene))
- OGT (O-linked N-acetylglucosamine (GlcNAc) transferase)
- BAHCC1 (BAH domain and coiled-coil containing 1)
- PTCD2 (pentatricopeptide repeat domain 2)
- DIS3L (DIS3 like exosome 3'-5' exoribonuclease)
- ZNF619 (zinc finger protein 619)
- SEC31B (SEC31 homolog B, COPII component)
- NPIPB9 (nuclear pore complex interacting protein family member B9)
- TTC17 (tetratricopeptide repeat domain 17)
- ZNF169 (zinc finger protein 169)
- DNAJC27 (DnaJ heat shock protein family (Hsp40) member C27)
- FAM186B (family with sequence similarity 186 member B)
- SECISBP2 (SECIS binding protein 2)
- PCF11 (PCF11 cleavage and polyadenylation factor subunit)
- ZNF782 (zinc finger protein 782)
- SUGP2 (SURP and G-patch domain containing 2)
- KRABD2 (KRAB domain containing 2)
- TBCK (TBC1 domain containing kinase)
- PIGV (phosphatidylinositol glycan anchor biosynthesis class V)
- INCA1 (inhibitor of CDK, cyclin A1 interacting protein 1)
- SMCR8 (SMCR8-C9orf72 complex subunit)
- PIKFYVE (phosphoinositide kinase, FYVE-type zinc finger containing)
- GOLGA8O (golgin A8 family member O)
- ZNF763 (zinc finger protein 763)
- USP19 (ubiquitin specific peptidase 19)
- GOLGA8T (golgin A8 family member T)
- GOLGA8M (golgin A8 family member M)
- ZNF621 (zinc finger protein 621)
- HEATR5B (HEAT repeat containing 5B)
- CYB5R5 (cytochrome b5 reductase 5 (putative))
- HEMK1 (HemK methyltransferase 1, mitochondrial release factors N(5)-glutamine)
- ZNF660 (zinc finger protein 660)
- ZMYM6 (zinc finger MYM-type containing 6)
- TSSK4 (testis specific serine kinase 4)
- CARF (calcium responsive transcription factor)
- DDX17 (DEAD-box helicase 17)
- ZNF717 (zinc finger protein 717)
- GOLGA8H (golgin A8 family member H)
- TBC1D5 (TBC1 domain family member 5)
- SPDYE3 (speedy/RINGO cell cycle regulator family member E3)
- TEX52 (testis expressed 52)
- TAOK3 (TAO kinase 3)
- PCNX4 (pecanex 4)
- PGBD4 (piggyBac transposable element derived 4)
- GOLGA8R (golgin A8 family member R)
- FAN1 (FANCD2 and FANCI associated nuclease 1)
- FAM13B (family with sequence similarity 13 member B)
- MBLAC2 (metallo-beta-lactamase domain containing 2)
- TGFBRAP1 (transforming growth factor beta receptor associated protein 1)
- GOLGA8J (golgin A8 family member J)
- GOLGA8K (golgin A8 family member K)
- KLHDC1 (kelch domain containing 1)
- SPN (sialophorin)
- MECP2 (methyl-CpG binding protein 2)
- CRAMP1 (cramped chromatin regulator 1)
- ZBTB26 (zinc finger and BTB domain containing 26)
- WDR31 (WD repeat domain 31)
- PXK (PX domain containing serine/threonine kinase like)
- SLC24A1 (solute carrier family 24 member 1)
- TRAPPC11 (trafficking protein particle complex subunit 11)
- SERINC4 (serine incorporator 4)
- SRRM2 (serine/arginine repetitive matrix 2)
- ZNF132 (zinc finger protein 132)
- GOLGA8N (golgin A8 family member N)
- CCDC27 (coiled-coil domain containing 27)
- GOLGA8Q (golgin A8 family member Q)
- DET1 (DET1 partner of COP1 E3 ubiquitin ligase)
- SPG11 (SPG11 vesicle trafficking associated, spatacsin)
- GTF2IRD2B (GTF2I repeat domain containing 2B)
- ZNF445 (zinc finger protein 445)
- FAM184B (family with sequence similarity 184 member B)
- FNIP1 (folliculin interacting protein 1)
- DNHD1 (dynein heavy chain domain 1)
- PKD2L2 (polycystin 2 like 2, transient receptor potential cation channel)
- NPIPB8 (nuclear pore complex interacting protein family member B8)
- HECTD4 (HECT domain E3 ubiquitin protein ligase 4)

Set: TMEM9B-AS1
